Organism: Mus musculus
Source: miEAA, GO Annotations indirect mature

microRNAs (1):
mmu-miR-3062-5p

microRNA set: thiamine metabolic process (GO:0006772)
